Regulation of PTEN localization
Rattus norvegicus, Reactome, Enrichment Map gene sets

Identifier: R-RNO-8948747.1
Note: members projected from human orthologs

Genes (9):
Nedd4, Usp7, Ubc, Xiap, Rps27a, Pten, Ubbl1, Ubb, Pml
